TG(18:3(9Z,12Z,15Z)/20:3(5Z,8Z,11Z)/20:4(8Z,11Z,14Z,17Z))
Homo sapiens, Harmonizome dataset HMDB Metabolites of Enzymes

Link: http://www.hmdb.ca/metabolites/HMDB55234
Set type: metabolite
Association: protein-metabolite associations by manual literature curation
Measurement: association by literature curation

Genes (34):
- MOGAT3 (monoacylglycerol O-acyltransferase 3)
- DGAT2 (diacylglycerol O-acyltransferase 2)
- PNPLA3 (patatin like domain 3, 1-acylglycerol-3-phosphate O-acyltransferase)
- CPT2 (carnitine palmitoyltransferase 2)
- APOA1 (apolipoprotein A1)
- DGAT1 (diacylglycerol O-acyltransferase 1)
- CES1 (carboxylesterase 1)
- MOGAT1 (monoacylglycerol O-acyltransferase 1)
- MGLL (monoglyceride lipase)
- APOA5 (apolipoprotein A5)
- PLB1 (phospholipase B1)
- CPT1B (carnitine palmitoyltransferase 1B)
- P4HB (prolyl 4-hydroxylase subunit beta)
- SLC27A1 (solute carrier family 27 member 1)
- PNLIP (pancreatic lipase)
- LIPG (lipase G, endothelial type)
- LIPE (lipase E, hormone sensitive type)
- PNLIPRP2 (pancreatic lipase related protein 2 (gene/pseudogene))
- CPT1A (carnitine palmitoyltransferase 1A)
- CD36 (CD36 molecule (CD36 blood group))
- APOC3 (apolipoprotein C3)
- MOGAT2 (monoacylglycerol O-acyltransferase 2)
- PNLIPRP1 (pancreatic lipase related protein 1)
- CEL (carboxyl ester lipase)
- LPL (lipoprotein lipase)
- LIPC (lipase C, hepatic type)
- MTTP (microsomal triglyceride transfer protein)
- APOB (apolipoprotein B)
- LIPA (lipase A, lysosomal acid type)
- LIPF (lipase F, gastric type)
- PNPLA4 (patatin like domain 4, phospholipase and triacylglycerol lipase)
- APOA4 (apolipoprotein A4)
- APOE (apolipoprotein E)
- CETP (cholesteryl ester transfer protein)
